Kinase: TRIB2 (tribbles pseudokinase 2)
Species: Homo sapiens
Database: KEA3, PhosphoNetworks.rawKSI library
Content: substrates found on protein microarrays (PhosphoNetworks)

Substrates (22):
SFMBT1, MTA1, SPDEF, AURKC, ZNF34, ZNF485, CSRP3, OTUD7B, SOX10, FGR, PRKACA, EXOSC7, SMYD2, AKR1A1, EZH1, RBM46, MYRF, MDM4, BFAR, HLCS, WDR45B, GRHL1
